PRDM11 (PR/SET domain 11)
Homo sapiens, ChIP-Atlas target genes

Method: ChIP-seq peaks within 1 kb of the transcription start site, averaged over public experiments; at most 1,000 genes are listed

Genes ranked by mean peak score (1000):
PMS1, ORMDL1, TTC14, NSMCE3, NRBP1, SIKE1, ZC3H15, ATP5MG, ZBED5, TXNL1, PIGK, FZD1, SPRTN, EXOC8, SLC2A11, STARD6, C18orf54, PRIM1, TCF4, BEND6, GARIN5A, EMC10, LAP3, CDC7, ANKRD26,
KAT2B, MRPL34, ABCF3, VPS35L, ISL2, RPL22, SRSF5, MIXL1, XRCC5, PEX3, ADAT2, AATF, CCNDBP1, HINFP, MBNL3, HINT1, SAFB2, SAFB, GALNT10, SRSF10, RELCH, PIGN, NUDT18, PRKAR1A, INO80C,
SEPTIN7, THOC3, NEIL1, FAM220A, GRWD1, NELFA, CCDC50, USPL1, HMGB1, SLC27A4, UMAD1, DNAJA3, SANBR, CCDC12, THAP11, NARS1, GPC5, IDE, RPL36, FKBP7, SPATA7, GOLGA8B, PDLIM5, SNURF, SNRPN,
DAGLB, ZNF747, SSH2, EFCAB5, CLSPN, NPRL3, ZBTB18, ADI1, SMARCA4, OSGEPL1, GYG1, GDF5, CEP250, MAN1B1, ZBTB17, YPEL5, TSEN2, SNRNP200, RPRD2, HEMK2, GNPDA2, EID2, ATF7IP, IFT172, GNG8,
FAM222B, BBS2, ACAT1, GTF2IRD2B, SLC27A3, ZNF12, CHMP2B, SSX2IP, ASXL1, LRRIQ3, FPGT-TNNI3K, FPGT, NDUFA8, MORN5, EIF4G1, ATP6V0E2, AFF1, COQ8A, ISOC1, NDUFB6, PABIR1, RPL15, NKIRAS1, PDHX, APIP,
ADCK5, SCARB2, FAM47E, MICU2, GFI1, SAYSD1, LOC112694756, EID2B, CKLF-CMTM1, CKLF, ZBTB25, ZBTB1, C19orf53, PPP2R5A, PITPNB, FBXO9, CALM2, MAVS, MCRS1, YEATS4, TRIM37, RILP, GTF2IRD2, WDR44, TUBG1,
SPPL2B, RETREG3, LSM7, PPP1CB, SYNGR4, FGD4, TDP2, ACOT13, NAPG, KDSR, TUSC2, ZYG11B, NRG2, LSM8, RUBCN, FYTTD1, PSTPIP2, PGM2, DLAT, KTI12, CDH2, MYPOP, MOK, C9orf72, CRADD,
PRPF8, SECISBP2, SAP30, ZNF248, SMYD3, SNRNP70, WARS2, EEF1AKMT1, CHN1, TIMM44, PAXBP1, MRS2, FBXW7, VAPA, PARP8, MAP10, STAU1, MNS1, DDRGK1, RPA2, GPN1, CCDC121, AKTIP, SERGEF, PSAP,
UTP23, RPL19, TMEM141, PAGR1, PDRG1, WASL, CHD1, NNAT, BLCAP, TUBD1, RPS6KB1, SLC12A2, SAMHD1, TSPAN13, HDHD2, WNT10A, VMAC, NDUFA11, BLOC1S4, LONP1, CATSPERD, RABIF, ING3, POU2F1, GOLGA8A,
MDFIC, GNAL, PYGB, MZT1, BORA, RSRC1, MRPS18B, NBR1, URGCP, UBE2D4, PSIP1, EPS8, SLC16A1, POLA2, NXT1, SH3YL1, ACP1, SYT9, SLC66A3, XRCC2, PRELID3A, SYNPO2, IPO4, DNAJC19, IFNAR1,
KBTBD3, AASDHPPT, NCOA3, KHDRBS1, SDHAF3, TRIM36, MNT, NUDT3, VRK2, SARAF, ZNF583, CHD8, HOXA3, GFPT1, THAP7, RPP38, C15orf40, TEX261, EPHA4, PALB2, DCTN5, SETX, DYNC1H1, SELENOI, LOC100289561,
ADGRF3, NBPF12, SEC61B, ALG2, R3HDM2, PHF12, TMEM9, PPM1L, IVNS1ABP, B4GALNT1, ELOVL1, SNRNP25, POLR3K, CENPF, LOC100287896, LIPT2, ENTPD6, ZDHHC18, ZNF346, PPP3R1, LYPLA1, LUC7L2, FMC1-LUC7L2, FMC1, DISP2,
TMEM127, CIAO1, TEX14, SNRPB2, RAD51C, CRNKL1, CFAP61, GARRE1, C15orf61, PRC1, POM121, ZNF846, FBXO22, NAGK, SLC25A19, TMEM167B, MCC, MTRFR, PATZ1, CAMTA2, VIRMA, SLC37A4, RDX, CEP63, ANAPC13,
PAQR8, UBLCP1, HNRNPH1, DYRK1B, CLIC4, JUND, HYKK, ELP1, ABITRAM, XRRA1, SPCS2, MED14, BRAP, ACAD10, TEDC1, KATNAL2, C10orf88, PLS1, PARP4, SUMF2, CALHM6, RSRP1, POLR2F, C22orf23, KMT2A,
HNRNPA1, CBX5, SELENOW, KLF12, GALNT14, TMEM250, PTPN23, CCDC110, RNF168, P3H3, AP3B1, CDKN2C, RGS2, IARS1, RNF141, DLEC1, SS18L2, SEC22C, PREB, PHF7, BAP1, SLC16A6, ARSG, ARL13B, AIFM1,
ZNF669, SMIM11B, SMIM11, DMXL2, ATP2B1, ARHGAP31, UGT8, NBPF11, POMT1, KIF15, KIAA1143, EPHA3, DHX9, COX6A1, BCAS4, ZSCAN32, ZNF174, HFM1, FCHSD2, VRK1, TMED4, STAG1, PRICKLE1, RAB3A, CRB1,
PGP, PLSCR1, RBAK-RBAKDN, RBAK, NDEL1, PSMA1, PDE3B, STAMBPL1, MATR3, MKNK2, MOCS2, LRRD1, SUPT20H, GIPR, TSLIG3A, TMEM63A, TMEM209, POLI, PNMA8B, ARMC5, TRA2B, TM9SF2, ALKBH5, H2BC13, H2AC13,
NAPEPLD, PIK3C2B, PCIF1, TAP1, PSMB9, PLEKHO1, EID1, CPVL, CHN2, CEP68, ZMYND12, PPCS, COX14, CCDC30, TMEM70, LONP2, ABCC11, FDFT1, PCGF1, VPS13A, DNAJB2, SEMA3C, ALDOC, CEMP1, CLASP2,
DENND5B, RIMBP3, PDE8A, MAGEF1, PRKCE, MAT2A, IRGQ, SLC25A23, UBXN2B, ARPC2, GMCL1, ATP5MC2, AHCTF1, PARS2, WDR55, SKP2, LMBRD2, PIGH, ZNF518A, UBE2L3, SPOP, RIMBP3C, RIMBP3B, ZNF451, CHMP2A,
TMEM102, BASP1, H3C12, VPS4B, LPCAT3, CCDC134, NDUFAF2, ERCC8, GTPBP10, FAN1, PRMT9, CCDC126, NBEA, PLXNA2, POLR3B, EMX1, DCAF8, USP21, TRIM28, TARS3, GDF11, TRUB2, ROPN1, COQ4, IMP3,
NBN, CYP20A1, NUDT4B, SRSF1, RABEP2, EXOSC5, BCKDHA, STK32C, LRRC27, ENDOG, DPH6, ADO, YTHDC1, RFX1, NAA16, MTRF1, DCXR, MYBL1, THOP1, RPS6KA5, MRPL45, DGLUCY, CTDSP2, PRMT2IP, ZNF398,
PHF19, MLST8, LSM2, IMPA2, RCBTB2, DNAJC5, PDIK1L, HIC2, FNTA, SKA3, PDCD2L, MRPL57, EEF1AKMT4-ECE2, EEF1AKMT4, ALG3, TTC3, PIGP, SEC61G, RAD21, SKA1, SGPP2, OSCAR, OPA1, NDUFA3, ZNF875,
ZNF845, SNAPC3, RMND1, NABP1, FZD8, DCPH1, DGAT1, ERCC6, ZC3H14, NOB1, GRAMD1B, FAF1, GOLGA1, TMEM60, PHTF2, SURF2, SURF1, RABL2B, ANP32E, SCAPER, CCNI, SIX5, COG6, IQCC, GLS,
PDK3, SKAP2, RAE1, H2BC14, H2AC14, TMX4, IL10RA, C5orf34, NFU1, CTDSP1, RNF19B, EGLN1, RAD50, PFDN2, NIT1, MRPS23, PCYOX1, NBPF1, CRPPA, C1orf74, DYNLT2B, RAB18, KIF3A, CLCC1, NFYB,
DHX34, PTPN4, MTCH2, GNB5, MRPL54, USO1, TOMM20, DHRS7, MRPL36, ING1, CHMP7, HMGN2, EMC8, COX4I1, HTR7, LRP8, MSL2, FOSL2, COP1, CAAP1, PIP5K1B, CRK, RPS5, MPHOSPH8, VPS26B,
POLR2J3, NCAPD3, EXOC2, THAP5, SLTM, GZF1, DNAJB9, ZNF584, JKAMP, SRGAP1, GRPEL2, TFAM, NUDCD2, KIF2C, HMMR, OTUD4, JPT2, CENPBD1P, APC, ZNF713, MRPL40, LEMD2, HIRA, TRNAU1AP, MIA2,
LIN9, CSNK1A1, CRYL1, CCDC150, POLR3G, MBLAC2, LINS1, ASB7, BCL6, TRERF1, NTN4, KDM7A, UCK2, SYNM, RWDD2A, PGM3, CD320, RBM8A, OCIAD1, MYL12A, BORCS5, ADCK1, VCPKMT, VSNL1, FEM1B,
ESCO1, DYNC2I1, PLA2G4C, ACTB, TBCCD1, TBK1, SURF6, PIGS, CRTAP, NRF1, CASP2, WDR13, PARD6A, NDUFA6, ME2, ACD, RAB35, PRPF38B, EIF2B3, TPST1, PPP6R1, PPP4R3A, PCDH9, LMTK3, TFRC,
SEMA7A, LSM4, SUPT16H, KATNIP, GTF3C1, TAF1B, FZD2, SNX3, ROPN1B, RALGPS1, ETFRF1, DNAI7, EIF2S1, ATP6V1D, IFT70B, MAGEH1, ATP13A2, HP1BP3, SFXN3, PDZD7, KIFAP3, BIRC2, DNAJC28, SLC30A5, PACS2,
INTS13, FGFR1OP2, BRF1, H3C8, PPP5C, PDE4DIP, IDH3A, OARD1, NFYA, MOB4, SPPL3, SNRK, CNOT2, ZNF610, MAP1LC3B, FBXO31, EFTUD2, DUSP10, DNAAF19, C2CD4A, ZCWPW1, SYS1, NRARP, MEPCE, ASXL2,
TRMT112, PRDX5, ARHGAP35, XPO5, POLH, GFOD2, AFTPH, UFSP2, P4HTM, DEMA1, ELP6, AP1G2, PDE2A, MAPK8, FZR1, NBPF15, GTF2I, TMEM237, TATDN2, DTX2, AXDND1, SNAI2, PDXK, LAGE3, HGH1,
VPS8, TMUB2, PARK7, NFATC3, INTS7, DTL, CXorf58, SLC17A5, RXRA, NECTIN1, NBPF3, DLD, CFAP418, SRRM2, PPP2R3B, ATP9B, DIAPH2, UBE2Q2, TMEM200B, RMDN2, PHC3, KCNAB2, HSD17B4, C6orf136, BRK1,
RAD51, RABGGTA, ZMAT3, SLC39A13, ELOF1, SCAF11, NAP1L1, EIF5A2, EFNB2, SDCBP, DMRT2, BCAR3, TMEM191B, SHQ1, RALGAPB, IGSF11, HSPH1, ATP6V1G1, IL12A, HIPK3, CHGB, MIDEAS, KCNQ5, FIGNL1, AHCY,
LRCH3, TRAM2, PRMT2, MRNIP, DDX27, ZNF709, ZNF532, WDR4, PGRMC2, SETD7, HIGD1A, ZNF589, H4C5, SPATA18, MLH3, SMG9, SMARCA5, POLRMT, LRRC58, WDR43, SCCPDH, RNF32, PIBF1, NEK1, MROH6,
DIS3, EMSY, TMEM184C, CYP2R1, CCDC59, TMEM161B, SNAP47, SF3B2, NAP1L4, MICAL3, JMJD4, TWIST1, DPF2, PKM, APBB2, USF3, SARS1, PHF14, UVRAG, TRMO, SOS1, RANBP3, POU2F2, MAP2K2, LRRFIP2,
DPH1, ZFAND3, RBSN, ABCA7, COXFA4, LATS1, GOPC, GAREM1, SBNO1, RNF114, RAB11FIP5, ATAD3B, OXR1, HNRNPD, FAR1, DSN1, ZNF277, DOCK4, ASB8, ACBD6, SIRT1, REEP3, NKX3-1, JMJD1C, RHOB,
MESP2, BCL10, ZMYM4, FUT8, DDX3X, CCNG2, TXNDC11, PUM2, NIN, MYCBP2, COG7, SKIC3, TRPC1, SLC26A4, CCNT1, ARSK, TOMM34, RTL10, RHOT1, PEX26, MORF4L1, GNB1L, AUNIP, ZC3H8, TMEM170A,
PCNX3, NOD1, GTF2H3, EIF2B1, CELF1, SUGP2, OIP5, NUSAP1, DYNLL2, CHMP1B, ARMC6, MPC1, FOXN2, DHDDS, ATN1, ZNF14, TTLL5, OXSM, NGLY1, ERG28, ECHDC1, ZSCAN30, ZFP69B, RBL2, PPME1,
MBNL1, C2CD3, SPC24, PKIG, PAPOLA, NDE1, MARF1, LOC100421372, HSPA14, HECTD1, CHPT1, CDNF, WDR18, PARN, KDM3A, FAU, TNK2, TAOK2, SPRYD7, MATCAP2, GDPGP1, CIB1, ANLN, TRIM52, REXO2,
HSPA9, FADD, ZNF641, SLC39A10, PHF10, TIGD6, SLC25A24, RNF7, NXF1, LARGE1, HMGXB3, DLX6, TYW1B, PCCB, MDP1, LMO7, ID1, CHKB, SLC35A4, HASPIN, H4C1, H3C1, APBB3, TIMM13, SIRT6
